GO term: Malpighian tubule bud morphogenesis
Species: Drosophila melanogaster
Database: Gene Ontology annotations
Description: The morphogenetic process in which a bud forms from the embryonic hindgut tube to form the Malpighian tubule. A bud is a protrusion that forms from the tube by localized changes in cell shape and position.
Identifier: GO:0061332
Synonyms: Malpighian tubule formation
Parent terms: is a morphogenesis of an epithelial bud; is a epithelial tube formation; part of Malpighian tubule morphogenesis
Aspect: biological process
Evidence codes: IGI genetic interaction; IMP mutant phenotype

Genes annotated directly (3):
- ct (cut): involved in, IGI with Kr PMID:17190812
- Kr (Kruppel): involved in, IGI with ct PMID:17190812
- wg (wingless): involved in, IMP PMID:17190812
